Organism: Homo sapiens
Source: Enrichr library DepMap WG CRISPR Screens Sanger CellLines 2019
Set type: genes whose CRISPR knockout reduces the fitness of a cancer cell line
Resource: https://depmap.org/

Genes (324):
ABCA6, ACR, ACTR3, ACVR2A, ADAM17, ADAR, ADD3, AK4, AKIRIN1, ALG5, ANAPC15, ANKMY2, ANP32B, AOAH, AP3S1, ARF3, ARFRP1, ARHGAP11A, ARHGAP30, ARHGEF12, ARL14, ARPC3, ARSK, ATAD1, ATF7,
ATP5F1B, ATP5F1C, ATP5MC2, ATP5MF, ATP5MJ, ATP5PB, ATP5PD, BARD1, BNIP3, BORA, BORCS5, BPIFC, BPTF, BRD8, BTBD7, BTF3L4, BUD13, C1orf54, C22orf46P, C2CD4D, C9orf153, CAAP1, CATSPERT, CCAR1, CCDC107,
CCDC38, CCDC82, CCDC86, CCDC9, CCNE1, CCNYL1, CD37, CD3D, CD86, CDC25B, CDCA5, CDK2, CDS2, CELSR2, CENATAC, CEP290, CHD1, CHD4, CHRM2, CLTRN, CMTR1, CNTN6, COIL, COQ4, COX19,
COX4I1, COX6B1, CRIPTO, CRLS1, CSK, CTDNEP1, DCTN4, DDA1, DDX11, DDX3X, DEFB128, DEFB4A, DERA, DNAJC9, DNM1L, DNMT1, E2F1, E2F3, EAF1, EIF3H, ELF2, ENAH, EP400, ERGIC2, ERLN,
ESCO2, EXOSC1, F2R, FAM91A1, FAR2, FBLIM1, FERMT2, FRG2C, FTSJ3, GLMN, GNA12, GNA14, GOT2, GPALPP1, GTF2H2, GTSCR1, H2BC5, H3-3B, H3-5, HACD4, HAPLN2, HIGD2A, ICE2, IFNL2, INTS12,
INTS5, IPO7, IQCB1, ISCA1, ISCA2, ITGAV, ITGB3BP, ITGB5, ITM2B, JTB, KCTD10, KIF14, KIF18B, KLF16, KPNA4, KRTAP10-4, KRTAP10-9, KRTAP4-8, KRTAP4-9, KRTAP5-8, KRTAP9-6, LCE5A, LEMD2, LGALS9C, LLPH,
LSM14A, MAGEA9, MAPKAP1, MARS2, MBTPS1, MBTPS2, MCPH1, MDM2, MED26, MED29, METAP1, MGAT4A, MIA2, MICOS10, MKRN1, MLST8, MPPE1, MRGBP, MRPL17, MRPL28, MRPL35, MRPL44, MRPL48, MRPL49, MRPS18A,
MRPS18C, MRPS28, MRPS33, MSL1, MYL12A, NACA, NCKAP5L, NDE1, NDUFA11, NDUFA5, NDUFA6, NDUFAB1, NDUFAF1, NDUFB1, NDUFB10, NDUFC1, NDUFC2, NDUFS2, NDUFS7, NELFA, NFYB, NHLRC2, NOC4L, NOP2, NOSTRIN,
NOTCH2NLA, NSMCE4A, NUP42, NXF2B, ORC5, OSBP, OTUB1, OTUD4, OXA1L, PA2G4, PAPOLA, PCP4L1, PDAP1, PDCD5, PDCL2, PDSS1, PDZD9, PFN1, PGAP6, PIGA, PIGC, PIGY, PLA2G10, PLAC1, PNISR,
POC1B-GALNT4, POLR1D, POTEG, POU2F1, PPP2R3C, PPP3CB, PRB1, PRKAR1A, PRKRA, PSMC5, PSMD8, PSMG1, PTK2, PTMS, RAB1B, RASA4B, RBM48, RGPD4, RGS13, RHOA, RNF4, RPAIN, RPP25L, RWDD4, SART1,
SCAP, SCG5, SETD5, SKP2, SLC25A33, SLC30A6, SMS, SNAP23, SNRNP48, SNX13, SOS1, SPANXN4, SPEF2, SPRR1B, SRPRB, STARD7, STK3, SUCLA2, SUGT1, TACC3, TADA2A, TCEAL7, TEX19, TFAM, TFB2M,
TFDP1, TGFBR1, TIMM23, TMEM184C, TMEM242, TOMM20, TOR1AIP2, TRAPPC13, TRIM49, TTF1, TUBG2, TUFM, UBA5, UBC, UBE2Q1, UGT1A5, UGT3A2, UPK3BL1, UQCR11, UQCRC2, USP36, USP7, USP8, VARS2, VCF2,
VCL, VHL, VPS35, VPS50, VTI1B, WAC, WDR46, WNT6, XAGE3, XRCC2, XRN1, YEATS2, YWHAE, ZCRB1, ZMAT5, ZNF385A, ZNF431, ZNF486, ZNF593, ZNF658, ZNF705G, ZNF91, ZRSR2, ZZZ3

Gene set: Onda 11
